# NONHSAG043327

Organism: Homo sapiens
Source: miEAA, NPInter mature

microRNAs (3):
hsa-miR-376c-3p, hsa-miR-489-3p, hsa-miR-665
